GO term: NAD binding
Species: Candida dubliniensis CD36
Database: Gene Ontology annotations
Description: Binding to nicotinamide adenine dinucleotide, a coenzyme involved in many redox and biosynthetic reactions; binding may be to either the oxidized form, NAD+, or the reduced form, NADH.
Identifier: GO:0051287
Synonyms: nicotinamide adenine dinucleotide binding
Parent terms: is a adenyl nucleotide binding
Child terms with annotated genes: NAD+ binding (6)
Aspect: molecular function
Evidence codes: IEA electronic annotation

Genes annotated directly: enables, IEA (25):
- HIS4 (trifunctional histidinol dehydrogenase/phosphoribosyl-AMP cyclohydrolase/phosphoribosyl-ATP diphosphatase)
- GPD1 (glycerol-3-phosphate dehydrogenase (NAD(+)))
- IDH1 (isocitrate dehydrogenase (NAD(+)))
- MAE1 (malate dehydrogenase (oxaloacetate-decarboxylating))
- NUC2 (Nuc2p)
- IDP2 (isocitrate dehydrogenase (NADP(+)))
- IDH2 (isocitrate dehydrogenase (NAD(+)))
- CD36_16490 (uncharacterized protein)
- GOR1 (glyoxylate reductase)
- CD36_23020 (uncharacterized protein)
- IDP1 (isocitrate dehydrogenase (NADP(+)))
- FDH1 (formate dehydrogenase (NAD+))
- TDH3 (glyceraldehyde-3-phosphate dehydrogenase (phosphorylating))
- LEU2 (3-isopropylmalate dehydrogenase)
- LYS12 (homoisocitrate dehydrogenase)
- IFM3 (Ifm3p)
- HOM2 (aspartate-semialdehyde dehydrogenase)
- HST2 (histone deacetylase)
- NDH51 (Ndh51p)
- SER33 (phosphoglycerate dehydrogenase)
- HPD1 (Hpd1p)
- CD36_45050 (glyoxylate reductase)
- GPD2 (Gpd2p)
- ARG5,6 (bifunctional acetylglutamate kinase/N-acetyl-gamma-glutamyl-phosphate reductase)
- CD36_53500 (uncharacterized protein)

Further genes annotated to more specific terms (5):
CD36_02540 ERG1 HST1 HST3 SIR2
